ZNF394
Homo sapiens, miEAA, NPInter mature

microRNAs (6):
hsa-miR-1224-3p, hsa-miR-18a-3p, hsa-miR-190a-5p, hsa-miR-190b-5p, hsa-miR-205-5p, hsa-miR-532-3p
